Transcription factor: FOSL1 (FOS like 1, AP-1 transcription factor subunit)
Species: Homo sapiens
Database: ChEA3 tissue library, brain
Content: genes co-expressed with the factor in samples of this tissue

Co-expressed genes (300):
ITGA3, NT5E, RAC2, FXYD5, IRAK1, AC004231.7, NIBAN2, S100A16, GGT8P, PXN, TCIRG1, FOXL1, S100A6, ALDH1A3, EHBP1L1, AC073621.2, ITPR3, PLP2, CGB8, PADI3, PKM, PNLIPRP3, TMPRSS15, ITGB3, AKR1C7P,
TRGV7, MYOF, CAPN2, MMP2, CTB-60B18.15, KRT80, C1orf94, SQOR, ASPH, MYEOV, IGFBP6, ANXA1, PLAU, ADGRE5, SERPINB7, STEAP3, KRTAP1-5, HOXD11, ITGA5, LGALS1, KRTAP16-1, TGFB1, PIEZO1, SH2B3, CD68,
EREG, TAGLN2, PERM1, CAVIN1, CSF3, IL24, DDX43P3, TRBV7-3, CA9, MT2A, SSMEM1, S100A11, CAV1, OR10Y1P, ADGRF4, LOXL2, SLC4A2, ACTN4, VIM, MYO1C, GPAT3, TMEM158, CAVIN3, RP11-153F5.3, HCG4P7,
SBSN, LAMB3, PFN1, CTB-60B18.22, PLEKHG4, AC005077.14, SMTN, FLNC, LRRC59, IL36B, SCML2P1, TLN1, G6PD, KCNN4, STC1, LRRC15, TNFRSF12A, EMP1, SERPINA6, AREG, CD163L1, RP11-299H22.4, ECE1, SIGLEC18P, SHC1,
IL31RA, SBNO2, ZP1, GFPT2, KRTAP2-3, RP11-299H22.3, KRT82, HMGA1, S100A10, LIF, IGKV1OR-2, SERPINE1, CD70, GPRC5A, CD109, CCND1, FDCSP, TIMP1, FOLR3, MVP, PLOD2, CSF2, DDX39BP2, SRPX, SPOCD1,
TGFBI, WDR1, EIF4G1, HOXD13, HGF, C19orf33, TMCO4, AHNAK2, HLA-DRB5, KRT8P18, DCBLD2, KRT34, CD151, LOXL1, GAPDH, P4HB, TGFBR2, CRYBG1, TOR4A, RP11-64D22.5, P4HA2, IL1B, RP11-573D15.1, XXBAC-BPG246D15.9, RRAD,
MAGEC1, MAGEA5P, SFN, SDC1, CTSL, COL6A3, GRN, MT1B, ARPC1B, EIF5A, OSMR, TGM2, FLII, GJD3, IGKV1OR9-2, PLAUR, AKR1B1, KRT79, MSN, NKX2-8, ITGB1, TRIML1, TICAM1, SERPINB2, CTSA,
TUBB4B, TUBB6, ZYX, DRAP1, KRT7, EHD2, PSMD2, BLK, SQSTM1, PTGER2, SH3BGRL3, COL7A1, SLCO1B3, NRP1, MST1R, MLPH, RHOC, APOBEC3B, HOXD10, SEC61A1, RAVER1, NIBAN1, ACTN1, AQP9, SEMA4B,
RP11-443P15.2, GJB3, ARHGDIA, TXNRD1, KRT8P14, LOX, RIN1, SLC16A3, EMP3, MAPKAPK3, PPAN-P2RY11, UCN2, FAM120A, FURIN, HEXB, ELF4, DPP9, TBX2, CXCL8, CSF1, UGT1A8, MYH9, PVR, CHPF2, CCDC9B,
SLC6A6, CATSPER1, TPM4, CALU, SDR42E1P3, EVC, GANAB, PLOD1, FHOD1, NFKB2, PLEKHN1, ARTN, NACC1, LLNLR-271C9.1, CAPG, GIPC1, S100A3, TRAM2, BCL9L, NPC1, AC009238.8, MGAT4B, EIF3B, MT1L, GEM,
APCDD1L, CCRL2, RFX8, LMNB2, RAB1B, EPHA2, CALR, RP13-1032I1.10, TAP2, BDKRB2, MAGEC2, PPP1R14B, CLCF1, ELK3, QSOX1, BDKRB1, KRTAP1-1, SURF4, RHOD, CERS2, COL6A2, CGB7, TUBA1C, AC013461.1, RP11-756P10.1,
CD44, TNIP1, PALM2AKAP2, FOSL2, NCLN, EFHD2, IQGAP1, BHLHA15, AC010091.1, IL36RN, RTL3, CPT1A, TGIF2LX, LINC03040, SLC43A3, RP11-350J20.9, SEMA7A, SDC4, ADRM1, AC090094.1, IL6, SLC39A14, ANKRD52, GAL, HDLBP
